Organism: Homo sapiens
Source: miEAA, miRPathDB GO Cellular component mature

microRNAs (1):
- hsa-miR-193b-3p

microRNA set: laminin-10 complex
